Organism: Mus musculus
Source: miEAA, GO Annotations indirect mature

microRNAs (17):
mmu-miR-421-3p, mmu-miR-694, mmu-miR-505-3p, mmu-miR-339-5p, mmu-miR-10b-5p, mmu-miR-1898, mmu-miR-335-3p, mmu-miR-706, mmu-miR-10a-5p, mmu-miR-298-5p, mmu-miR-431-5p, mmu-miR-1199-5p, mmu-miR-709, mmu-miR-1264-3p, mmu-miR-669e-5p, mmu-miR-363-5p, mmu-miR-876-5p

microRNA set: demethylation (GO:0070988)
